Organism: Mus musculus
Source: Mouse Genome Informatics, Mammalian Phenotype annotations of single-gene genotypes

Genes whose perturbation gives this phenotype (3):
- Pax8 (paired box 8): Pax8<tm1Pgr>/Pax8<tm1Pgr> PMID:14981357
- Crsl: Crsl/Crsl<+> PMID:15916118
- Fgfr1 (fibroblast growth factor receptor 1): Fgfr1<Hspy>/Fgfr1<+> PMID:15630379

Phenotype: absent round window
absence of the opening on the medial wall of the middle ear leading into the cochlea, closed in life by the secondary tympanic membrane; it serves to regulate fluid pressure in the inner ear
Identifier: MP:0030412
Synonyms: absent cochlear window; absent fenestra cochleae; absent fenestra of the cochlea; absent fenestra rotunda
Parent terms: is a abnormal round window morphology
